Organism: Homo sapiens
Source: Enrichr library Cancer Cell Line Encyclopedia
Set type: genes highly expressed in a cancer cell line relative to other lines
Resource: https://portals.broadinstitute.org/ccle/home

Genes (84):
ABCC11, ACVRL1, ADAMTS19, ADAT1, ADGRE1, ANGPT4, ARHGAP28, ASB5, BLTP1, BMP5, C22orf46P, CA9, CABP4, CATSPER1, CBLN2, CCDC134, CD2BP2, CHTF18, DDO, DIO2, DYNLL2, EXOSC6, F2RL2, FBXL13, FGF7,
FITM2, FOXF1, FOXL1, FOXR2, GABRA2, GLB1L3, GLP2R, GTF3C1, HGF, IGFBP5, KARS1, LAMB4, LINC00470, LOC100292680, LOC100505851, LOC100506457, LOC151760, LOC400550, LOC442028, LOC727924, LOC90499, MAGEA1, MAGEA11, MFAP4, MMP13,
MMP3, MRPL28, NAA11, NR2F1, NXPH2, NYAP2, PAF1, PBX2, PCDH18, PDE5A, PDGFD, PDPR, PRKAR2A, PRSS35, RHOT2, RIMS1, ROM1, S100A3, SAGE1, SHOC1, SLC38A4, STUB1, TBXAS1, TIMP4, TMEM170A,
TMEM52B, TNFSF18, TRPC3, TSLP, ZNF229, ZNF570, ZNF688, ZNF771, ZNF829

Gene set: LN18 CENTRAL NERVOUS SYSTEM
